Organism: Caenorhabditis elegans
Source: Alliance of Genome Resources disease annotations
Evidence codes: IEA electronic annotation

Associated genes (2):
- slc-5A12 (Sodium-dependent multivitamin transporter): implicated via orthology, IEA based on SLC5A6 (Hsa)
- smvt-1 (Sodium-dependent multivitamin transporter): implicated via orthology, IEA based on CG10444 (Dme)

Further genes annotated to more specific terms (20):
B0205.4, cblc-1, cbs-1, cbs-2, crt-1, dhs-29, F53E2.2, F57B9.1, gpx-3, gpx-4, gpx-5, K07E3.4, mec-6, metr-1, poml-2, poml-3, poml-4, prdx-2, slc-46A, slcr-46.2

Disease: vitamin metabolic disorder
An inherited metabolic disorder resulting from a deficiency in vitamin or vitamin cofactor transport or metabolism.
Identifier: DOID:0050718
Parent terms: is a inherited metabolic disorder
Child terms with annotated genes: vitamin B12 deficiency (15); craniosynostosis-scoliosis syndrome (1); combined immunodeficiency and megaloblastic anemia with or without hyperhomocysteinemia (1); pyridoxamine 5'-phosphate oxidase deficiency (1); hereditary folate malabsorption (2)
